Regulon: MYB4 binding targets
Species: Arabidopsis thaliana
Database: Plant Cistrome DAP-seq (O'Malley et al. 2016)
Family: MYB
Product: myb domain protein 4
GEO sample: GSM1925445
Assay: DAP-seq on native, methylated leaf genomic DNA
Peaks: 641
Target rule: peak summit from 1,000 bp upstream to 200 bp downstream of the gene start

Genes with a peak near their start (199):
ABCB2, ABCG28, ABCG7, ACLB-2, ALDH2B7, ALDH3H1, AT1G03010, AT1G03040, AT1G06002, AT1G06340, AT1G10350, AT1G10747, AT1G14549, AT1G18265, AT1G18735, AT1G19190, AT1G19980, AT1G21440, AT1G24110, AT1G29880, AT1G34490, AT1G48570, AT1G51730, AT1G55090, AT1G61255,
AT1G66100, AT1G67635, AT1G67700, AT1G68960, AT1G70970, AT1G72240, AT1G74545, AT1G76065, AT1G76070, AT2G01010, AT2G01020, AT2G01021, AT2G01023, AT2G01600, AT2G05920, AT2G15580, AT2G19350, AT2G20480, AT2G20595, AT2G20597, AT2G20921, AT2G24617, AT2G31141, AT2G32110, AT2G36881,
AT2G37478, AT2G37480, AT2G39410, AT2G39725, AT2G40350, AT2G41380, AT2G41473, AT2G41475, AT2G45403, AT3G02650, AT3G04500, AT3G06105, AT3G06610, AT3G09850, AT3G09860, AT3G14380, AT3G16710, AT3G20390, AT3G41761, AT3G41762, AT3G41768, AT3G41979, AT3G45840, AT3G48570, AT3G53100,
AT3G55700, AT3G57880, AT3G62988, AT3G62990, AT3G63445, AT4G01780, AT4G09880, AT4G12870, AT4G20160, AT4G21630, AT4G22212, AT4G28340, AT4G28350, AT4G29970, AT4G30845, AT4G30872, AT4G35270, AT4G35670, AT4G35905, AT4G36390, AT4G36808, AT4G36980, AT4G39970, AT5G10340, AT5G10420,
AT5G12040, AT5G19485, AT5G20890, AT5G22700, AT5G22970, AT5G23520, AT5G27370, AT5G37540, AT5G38730, AT5G38790, AT5G38950, AT5G39010, AT5G39020, AT5G40000, AT5G43190, AT5G45180, AT5G55830, AT5G56840, AT5G60750, AT5G62210, ATG8E, BARS1, BGLU45, BIO1, BPC6,
CB5-B, CB5-C, CEP3, CER1, CHIL, chx28, CKS2, CLPB4, CYCJ18, CYP98A9, D2HGDH, DCP1, DFR, DHS1, DRL1, EIF4G, FAD2, FLA13, FRL2, FRO8, FRS8, G18F, GAD3, HEN4, HSL1,
HSL2, HSP17.6A, IAA15, IPK1, LCR14, LLG2, LOS4, LPR1, LysoPL2, MAPR3, MAT3, MCC1, MEE32, MIF2, MIR164c, MIR835, MKP2, MS2, NAC014, NAC074, NIP7;1, PHO1;H1, PIP1;5, PNP-A, POLA2,
PP2-B5, PPa5, PRP1, PSBP-1, RECA2, RHC2A, RLP22, RWA4, SBT1.3, scpl28, scpl47, SDG11, SETH6, SnRK1.3, TBL7, TET5, TOC64-V, TPD1, TSB1, UGT74B1, UMAMIT8, WNK4, WRKY57, YLS5
